Tachylalia
Homo sapiens, Human Phenotype Ontology gene annotations

Speech that is abnormally fast as compared to the perceived cultural norm.

Identifier: HP:0031937
Synonyms: Fast speech; Tachylogia
Parent terms: is a Abnormal speech rate

Genes with this phenotype in their diseases (1):
- MAPT (microtubule associated protein tau): Progressive supranuclear palsy-pure akinesia with gait freezing syndrome (ORPHA:240094, frequent)
